Cell type: Cytotoxic T cell, Brain
Species: Mus musculus
Database: CellMarker 2.0
Cell Ontology: CL:0000910
Papers: [ 18 F]CB251 PET/MR imaging probe targeting translocator protein (TSPO) independent of its Polymorphism in a Neuroinflammation Model. Theranostics 2020 (PMID 32802194)
Tissue: Brain
Condition: normal

Marker genes (1):
- CD8: experiment (PMID 32802194)
